GO term: oxalate transport
Species: Mus musculus
Database: Gene Ontology annotations
Description: The directed movement of oxalate into, out of or within a cell, or between cells, by means of some agent such as a transporter or pore. Oxalate, or ethanedioic acid, occurs in many plants and is highly toxic to animals.
Identifier: GO:0019532
Synonyms: ethanedioate transport; ethanedioic acid transport; oxalic acid transport
Parent terms: is a dicarboxylic acid transport
Child terms with annotated genes: oxalic acid secretion (2)
Aspect: biological process
Evidence codes: IBA biological aspect of ancestor; IDA direct assay; IEA electronic annotation; IMP mutant phenotype; ISO sequence orthology; ISS sequence or structural similarity

Genes annotated directly (7):
- Slc26a7 (solute carrier family 26, member 7): involved in, IDA PMID:15591059; IBA; IEA; ISO
- Slc26a2 (solute carrier family 26 (sulfate transporter), member 2): involved in, IEA; ISO
- Slc26a11 (solute carrier family 26, member 11): involved in, ISS
- Slc26a1 (solute carrier family 26 (sulfate transporter), member 1): acts upstream of or within, IDA PMID:12590734 | involved in, IDA PMID:12217875
- Slc26a5 (solute carrier family 26, member 5): involved in, IBA; ISO; IEA
- Slc26a8 (solute carrier family 26, member 8): involved in, IEA; ISO
- Slc26a6 (solute carrier family 26, member 6): involved in, IDA PMID:12119287; IMP PMID:16141316; IMP PMID:16532010; IMP PMID:22021714; 2 more

Genes annotated directly: involved in, IEA (4):
Slc26a10 Slc26a3 Slc26a4 Slc26a9

Further genes annotated to more specific terms (1):
Agxt
